# MAP3K14 (mitogen-activated protein kinase kinase kinase 14)

Organism: Homo sapiens
Source: KEA3, PhosphoNetworks.rawKSI library
Content: substrates found on protein microarrays (PhosphoNetworks)

Substrates (55):
- RNF122 (ring finger protein 122)
- AURKC (aurora kinase C)
- MAP4K5 (mitogen-activated protein kinase kinase kinase kinase 5)
- SSBP3 (single stranded DNA binding protein 3)
- ETS1 (ETS proto-oncogene 1, transcription factor)
- NOL7 (nucleolar protein 7)
- PPP2R1B (protein phosphatase 2 scaffold subunit Abeta)
- GRK5 (G protein-coupled receptor kinase 5)
- HIRIP3 (HIRA interacting protein 3)
- GPBP1L1 (GC-rich promoter binding protein 1 like 1)
- EZH1 (enhancer of zeste 1 polycomb repressive complex 2 subunit)
- RPS6KA2 (ribosomal protein S6 kinase A2)
- UHMK1 (U2AF homology motif kinase 1)
- STK16 (serine/threonine kinase 16)
- NFYB (nuclear transcription factor Y subunit beta)
- RSBN1 (round spermatid basic protein 1)
- MATR3 (matrin 3)
- MLX (MAX dimerization protein MLX)
- PAGE4 (PAGE family member 4)
- FAM193B (family with sequence similarity 193 member B)
- PRIM2 (DNA primase subunit 2)
- ARHGAP20 (Rho GTPase activating protein 20)
- NEUROD1 (neuronal differentiation 1)
- MBNL3 (muscleblind like splicing regulator 3)
- NFATC4 (nuclear factor of activated T cells 4)
- MT-CO1 (mitochondrially encoded cytochrome c oxidase I)
- MYRF (myelin regulatory factor)
- SARS1 (seryl-tRNA synthetase 1)
- MAGEA9 (MAGE family member A9)
- ZNF221 (zinc finger protein 221)
- ZBTB12 (zinc finger and BTB domain containing 12)
- CAMKK1 (calcium/calmodulin dependent protein kinase kinase 1)
- CAMK2A (calcium/calmodulin dependent protein kinase II alpha)
- ABI2 (abl interactor 2)
- RBM17 (RNA binding motif protein 17)
- UTP18 (UTP18 small subunit processome component)
- HES1 (hes family bHLH transcription factor 1)
- VHL (von Hippel-Lindau tumor suppressor)
- HLCS (holocarboxylase synthetase)
- LZTS1 (leucine zipper tumor suppressor 1)
- MDFI (MyoD family inhibitor)
- ERF (ETS2 repressor factor)
- CSRP3 (cysteine and glycine rich protein 3)
- NDUFB4 (NADH:ubiquinone oxidoreductase subunit B4)
- FOXN3 (forkhead box N3)
- WDR45B (WD repeat domain 45B)
- ZHX1 (zinc fingers and homeoboxes 1)
- EXOSC7 (exosome component 7)
- MAGEB6 (MAGE family member B6)
- MDM4 (MDM4 regulator of p53)
- CSNK1G2 (casein kinase 1 gamma 2)
- STON1 (stonin 1)
- NOC2L (NOC2 like nucleolar associated transcriptional repressor)
- PDS5A (PDS5 cohesin associated factor A)
- TEAD3 (TEA domain transcription factor 3)
